microRNA set: DIRAS2
Species: Homo sapiens
Database: miEAA, miRTarBase mature

microRNAs (22):
hsa-miR-8485, hsa-miR-4525, hsa-miR-548e-3p, hsa-miR-4723-5p, hsa-miR-548ar-3p, hsa-miR-7109-5p, hsa-miR-548f-3p, hsa-miR-6751-5p, hsa-miR-7854-3p, hsa-miR-548a-3p, hsa-miR-1275, hsa-miR-548az-3p, hsa-miR-625-5p, hsa-miR-7111-5p, hsa-miR-5698, hsa-miR-6134, hsa-miR-6870-5p, hsa-miR-1294, hsa-miR-6803-5p, hsa-miR-5582-3p, hsa-miR-4665-5p, hsa-miR-5010-5p
